Organism: Homo sapiens
Source: Human Phenotype Ontology gene annotations

Genes with this phenotype in their diseases (210):
- DNAJC30: Williams syndrome (ORPHA:904, occasional)
- DUSP6: Kallmann syndrome (ORPHA:478, very frequent)
- SALL1: Townes-Brocks syndrome (ORPHA:857, occasional)
- WNT3: Tetraamelia-multiple malformations syndrome (ORPHA:3301, frequent)
- MYH3: Autosomal recessive multiple pterygium syndrome (ORPHA:2990, occasional)
- BAZ1B: Williams syndrome (ORPHA:904, occasional)
- HSPG2: 1p36 deletion syndrome (ORPHA:1606, occasional)
- LHX4 (LIM homeobox 4): Pituitary stalk interruption syndrome (ORPHA:95496, frequent)
- SRD5A2: 46,XY difference of sex development due to 5-alpha-reductase 2 deficiency (ORPHA:753, very frequent)
- UBR1: Johanson-Blizzard syndrome (ORPHA:2315, occasional)
- DYNC2H1: Short rib-polydactyly syndrome, Verma-Naumoff type (ORPHA:93271, frequent)
- CEP290: Bardet-Biedl syndrome (ORPHA:110, frequent)
- LIG4: LIG4 syndrome (ORPHA:99812, occasional)
- POMT2: Walker-Warburg syndrome (ORPHA:899, frequent)
- EMX2: Kallmann syndrome (ORPHA:478, very frequent)
- BBS1 (Bardet-Biedl syndrome 1): Bardet-Biedl syndrome (ORPHA:110, frequent)
- ISL1: Classic bladder exstrophy (ORPHA:93930, very frequent)
- RAD21: Cornelia de Lange syndrome (ORPHA:199, frequent)
- ANK1: 8p11.2 deletion syndrome (ORPHA:251066, very frequent)
- BBS7: Bardet-Biedl syndrome (ORPHA:110, frequent)
- SEMA3A: Kallmann syndrome (ORPHA:478, very frequent)
- DVL1: Autosomal dominant Robinow syndrome (ORPHA:3107, very frequent)
- CDC6: Ear-patella-short stature syndrome (ORPHA:2554, occasional)
- ATRX (ATRX chromatin remodeler): X-linked alpha-thalassemia-intellectual disability syndrome (ORPHA:847, frequent)
- SC5D: Lathosterolosis (ORPHA:46059, very frequent)
- COL4A1: Walker-Warburg syndrome (ORPHA:899, frequent)
- CRPPA: Walker-Warburg syndrome (ORPHA:899, frequent)
- FGFR1 (fibroblast growth factor receptor 1): Microform holoprosencephaly (ORPHA:280200, occasional); Septo-optic dysplasia spectrum (ORPHA:3157, frequent); Kallmann syndrome (ORPHA:478, very frequent)
- IL17RD: Kallmann syndrome (ORPHA:478, very frequent)
- ZIC2: Microform holoprosencephaly (ORPHA:280200, occasional)
- BBIP1: Bardet-Biedl syndrome (ORPHA:110, frequent)
- FREM2: Fraser syndrome (ORPHA:2052, frequent)
- TWIST2: Ablepharon macrostomia syndrome (ORPHA:920, frequent)
- HOXD13: VACTERL/VATER association (ORPHA:887, occasional)
- IFT80: Short rib-polydactyly syndrome, Verma-Naumoff type (ORPHA:93271, frequent)
- GTF2IRD2: Williams syndrome (ORPHA:904, occasional)
- BBS9: Bardet-Biedl syndrome (ORPHA:110, frequent)
- LARGE1: Walker-Warburg syndrome (ORPHA:899, frequent)
- NSD1: Weaver syndrome (ORPHA:3447, occasional)
- CLIP2: Williams syndrome (ORPHA:904, occasional)
- SCAPER: Bardet-Biedl syndrome (ORPHA:110, frequent)
- FEZF1 (FEZ family zinc finger 1): Kallmann syndrome (ORPHA:478, very frequent)
- EZH2: Weaver syndrome (ORPHA:3447, occasional)
- GATA4: 46,XY partial gonadal dysgenesis (ORPHA:251510, very frequent)
- DPYSL5: 3C syndrome (ORPHA:7, occasional)
- PDPN: 1p36 deletion syndrome (ORPHA:1606, occasional)
- B4GAT1: Walker-Warburg syndrome (ORPHA:899, frequent)
- STX1A: Williams syndrome (ORPHA:904, occasional)
- SDCCAG8: Bardet-Biedl syndrome (ORPHA:110, frequent)
- GLI2: Microform holoprosencephaly (ORPHA:280200, occasional)
- VAMP7: 46,XY partial gonadal dysgenesis (ORPHA:251510, very frequent)
- CCDC22: 3C syndrome (ORPHA:7, occasional)
- POMGNT2: Walker-Warburg syndrome (ORPHA:899, frequent)
- SHH: Microform holoprosencephaly (ORPHA:280200, occasional)
- CEP19: Bardet-Biedl syndrome (ORPHA:110, frequent)
- TSPYL1: Sudden infant death-dysgenesis of the testes syndrome (ORPHA:168593, very frequent)
- GRIP1: Fraser syndrome (ORPHA:2052, frequent); Fraser syndrome 3 (OMIM:617667, 1/3)
- POLR1D: Treacher-Collins syndrome (ORPHA:861, occasional)
- CDC45: Ear-patella-short stature syndrome (ORPHA:2554, occasional)
- BBS4: Bardet-Biedl syndrome (ORPHA:110, frequent)
- TBX4: Tetraamelia-multiple malformations syndrome (ORPHA:3301, frequent)
- BBS10: Bardet-Biedl syndrome (ORPHA:110, frequent)
- TP63: Classic bladder exstrophy (ORPHA:93930, very frequent)
- NDNF: Kallmann syndrome (ORPHA:478, very frequent)
- KMT2D: Kabuki syndrome (ORPHA:2322, occasional)
- EIF2S3: MEHMO syndrome (ORPHA:85282, very frequent)
- SMC1A: Cornelia de Lange syndrome (ORPHA:199, frequent)
- TTC8: Bardet-Biedl syndrome (ORPHA:110, frequent)
- RAB18: Micro syndrome (ORPHA:2510, frequent)
- CDON: Microform holoprosencephaly (ORPHA:280200, occasional); Pituitary stalk interruption syndrome (ORPHA:95496, frequent)
- SOX3: Septo-optic dysplasia spectrum (ORPHA:3157, frequent)
- NODAL: Microform holoprosencephaly (ORPHA:280200, occasional)
- SOX2: Anophthalmia/microphthalmia-esophageal atresia syndrome (ORPHA:77298, occasional); Septo-optic dysplasia spectrum (ORPHA:3157, frequent)
- GHR: Laron syndrome (ORPHA:633, frequent)
- PROKR2: Pituitary stalk interruption syndrome (ORPHA:95496, frequent); Septo-optic dysplasia spectrum (ORPHA:3157, frequent); Kallmann syndrome (ORPHA:478, very frequent)
- CHD7: Kallmann syndrome (ORPHA:478, very frequent)
- SMCHD1: Hyposmia-nasal and ocular hypoplasia-hypogonadotropic hypogonadism syndrome (ORPHA:2250, very frequent)
- FGF17: Kallmann syndrome (ORPHA:478, very frequent)
- HS6ST1: Kallmann syndrome (ORPHA:478, very frequent)
- POLR1C: Treacher-Collins syndrome (ORPHA:861, occasional)
- SOX9: 46,XY partial gonadal dysgenesis (ORPHA:251510, very frequent); 46,XX ovotesticular difference of sex development (ORPHA:2138, very frequent)
- POMT1: Walker-Warburg syndrome (ORPHA:899, frequent)
- RAB3GAP2: Micro syndrome (ORPHA:2510, frequent)
- CFAP418: Bardet-Biedl syndrome (ORPHA:110, frequent)
- GTF2IRD1: Williams syndrome (ORPHA:904, occasional)
- NCF1: Williams syndrome (ORPHA:904, occasional)
- NPHP1: Bardet-Biedl syndrome (ORPHA:110, frequent)
- WNT5A: Autosomal dominant Robinow syndrome (ORPHA:3107, very frequent)
- WDR35: Short rib-polydactyly syndrome, Verma-Naumoff type (ORPHA:93271, frequent)
- PAFAH1B1: 17p13.3 microduplication syndrome (ORPHA:217385, occasional)
- TMEM270: Williams syndrome (ORPHA:904, occasional)
- ORC4: Ear-patella-short stature syndrome (ORPHA:2554, occasional)
- DISP1: Microform holoprosencephaly (ORPHA:280200, occasional)
- FRAS1: Fraser syndrome (ORPHA:2052, frequent)
- DHCR7: Smith-Lemli-Opitz syndrome (ORPHA:818, frequent)
- PROK2: Kallmann syndrome (ORPHA:478, very frequent)
- ROR2: Autosomal recessive Robinow syndrome (ORPHA:1507, very frequent)
- MMP23B: 1p36 deletion syndrome (ORPHA:1606, occasional)
- VPS35L: 3C syndrome (ORPHA:7, occasional)
- FKRP (fukutin related protein): Walker-Warburg syndrome (ORPHA:899, frequent)
- WWOX: 46,XY partial gonadal dysgenesis (ORPHA:251510, very frequent)
- TACR3: Kallmann syndrome (ORPHA:478, very frequent)
- CDT1: Ear-patella-short stature syndrome (ORPHA:2554, occasional)
- IFT172: Bardet-Biedl syndrome (ORPHA:110, frequent)
- PHF6: Borjeson-Forssman-Lehmann syndrome (ORPHA:127, very frequent)
- POLR1B: Treacher-Collins syndrome (ORPHA:861, occasional)
- RERE: 1p36 deletion syndrome (ORPHA:1606, occasional)
- CHRNG: Autosomal recessive multiple pterygium syndrome (ORPHA:2990, occasional)
- ARX: X-linked lissencephaly with abnormal genitalia (ORPHA:452, very frequent)
- RSPO2: Tetraamelia-multiple malformations syndrome (ORPHA:3301, frequent)
- LIMK1: Williams syndrome (ORPHA:904, occasional)
- SPRY4: Kallmann syndrome (ORPHA:478, very frequent)
- TRIM32: Bardet-Biedl syndrome (ORPHA:110, frequent)
- OTX2: Agnathia-holoprosencephaly-situs inversus syndrome (ORPHA:990, very frequent); Septo-optic dysplasia spectrum (ORPHA:3157, frequent)
- ROBO1: Pituitary stalk interruption syndrome (ORPHA:95496, frequent)
- HESX1 (HESX homeobox 1): Pituitary stalk interruption syndrome (ORPHA:95496, frequent); Septo-optic dysplasia spectrum (ORPHA:3157, frequent); Kallmann syndrome (ORPHA:478, very frequent)
- POMK: Walker-Warburg syndrome (ORPHA:899, frequent)
- SKI: 1p36 deletion syndrome (ORPHA:1606, occasional)
- SMC3: Cornelia de Lange syndrome (ORPHA:199, frequent)
- GPC3: Simpson-Golabi-Behmel syndrome (ORPHA:373, occasional)
- DYNC2I2: Short rib-polydactyly syndrome, Verma-Naumoff type (ORPHA:93271, frequent)
- LUZP1: 1p36 deletion syndrome (ORPHA:1606, occasional)
- WDPCP: Bardet-Biedl syndrome (ORPHA:110, frequent)
- YWHAE: 17p13.3 microduplication syndrome (ORPHA:217385, occasional)
- WDR11: Pituitary stalk interruption syndrome (ORPHA:95496, frequent); Kallmann syndrome (ORPHA:478, very frequent)
- RXYLT1: Walker-Warburg syndrome (ORPHA:899, frequent)
- FKBP6: Williams syndrome (ORPHA:904, occasional)
- HDAC8: Cornelia de Lange syndrome (ORPHA:199, frequent)
- GPR161: Pituitary stalk interruption syndrome (ORPHA:95496, frequent)
- SUZ12: Weaver syndrome (ORPHA:3447, occasional)
- MKKS: Bardet-Biedl syndrome (ORPHA:110, frequent)
- BBS12: Bardet-Biedl syndrome (ORPHA:110, frequent)
- IFT27: Bardet-Biedl syndrome (ORPHA:110, frequent)
- DHX37: 46,XY partial gonadal dysgenesis (ORPHA:251510, very frequent); Testicular regression syndrome (ORPHA:983, very frequent)
- B3GALNT2: Walker-Warburg syndrome (ORPHA:899, frequent)
- DCC: Kallmann syndrome (ORPHA:478, very frequent)
- ARNT2: Septo-optic dysplasia spectrum (ORPHA:3157, frequent)
- FZD2: Autosomal dominant Robinow syndrome (ORPHA:3107, very frequent); Autosomal dominant omodysplasia (ORPHA:93328, frequent)
- DLL1: Microform holoprosencephaly (ORPHA:280200, occasional)
- SIX3: Microform holoprosencephaly (ORPHA:280200, occasional)
- NXN: Autosomal recessive Robinow syndrome (ORPHA:1507, very frequent)
- EIF4H (eukaryotic translation initiation factor 4H): Williams syndrome (ORPHA:904, occasional)
- VPS37D: Williams syndrome (ORPHA:904, occasional)
- METTL27: Williams syndrome (ORPHA:904, occasional)
- BBS2: Bardet-Biedl syndrome (ORPHA:110, frequent)
- DYNC2I1: Short rib-polydactyly syndrome, Verma-Naumoff type (ORPHA:93271, frequent)
- UBE4B: 1p36 deletion syndrome (ORPHA:1606, occasional)
- DIS3L2: Perlman syndrome (ORPHA:2849, frequent)
- GPC4: Simpson-Golabi-Behmel syndrome (ORPHA:373, occasional)
- KDM6A: Kabuki syndrome (ORPHA:2322, occasional)
- TCOF1: Treacher-Collins syndrome (ORPHA:861, occasional)
- WASHC5: 3C syndrome (ORPHA:7, occasional)
- TBCE: Sanjad-Sakati syndrome (ORPHA:2323, occasional)
- BBS5 (Bardet-Biedl syndrome 5): Bardet-Biedl syndrome (ORPHA:110, frequent)
- ORC1: Ear-patella-short stature syndrome (ORPHA:2554, occasional)
- BRD4 (bromodomain containing 4): Cornelia de Lange syndrome (ORPHA:199, frequent)
- ANOS1: Kallmann syndrome (ORPHA:478, very frequent)
- TBL2: Williams syndrome (ORPHA:904, occasional)
- CUL4B (cullin 4B): X-linked intellectual disability, Cabezas type (ORPHA:85293, very frequent)
- DNAJC19: Dilated cardiomyopathy with ataxia (ORPHA:66634, occasional)
- POMGNT1: Walker-Warburg syndrome (ORPHA:899, frequent)
- TGIF1: Microform holoprosencephaly (ORPHA:280200, occasional)
- PRDM16: 1p36 deletion syndrome (ORPHA:1606, occasional)
- RAB3GAP1: Micro syndrome (ORPHA:2510, frequent)
- ORC6: Ear-patella-short stature syndrome (ORPHA:2554, occasional)
- GAS1: Microform holoprosencephaly (ORPHA:280200, occasional)
- CCDC141: Kallmann syndrome (ORPHA:478, very frequent)
- SOX10: Kallmann syndrome (ORPHA:478, very frequent)
- ARL6: Bardet-Biedl syndrome (ORPHA:110, frequent)
- MAP3K1: 46,XY partial gonadal dysgenesis (ORPHA:251510, very frequent)
- SRY: 46,XY partial gonadal dysgenesis (ORPHA:251510, very frequent); 46,XX ovotesticular difference of sex development (ORPHA:2138, very frequent)
- CASZ1: 1p36 deletion syndrome (ORPHA:1606, occasional)
- FKTN: Walker-Warburg syndrome (ORPHA:899, frequent)
- TBC1D20 (TBC1 domain family member 20): Micro syndrome (ORPHA:2510, frequent)
- HSD17B3: 46,XY difference of sex development due to 17-beta-hydroxysteroid dehydrogenase 3 deficiency (ORPHA:752, occasional)
- PTCH1: Microform holoprosencephaly (ORPHA:280200, occasional)
- GTF2I: Williams syndrome (ORPHA:904, occasional)
- PRKCZ: 1p36 deletion syndrome (ORPHA:1606, occasional)
- SPEN (spen family transcriptional repressor): 1p36 deletion syndrome (ORPHA:1606, occasional)
- MAU2: Cornelia de Lange syndrome (ORPHA:199, frequent)
- BCS1L: Björnstad syndrome (ORPHA:123, frequent)
- TBX3 (T-box transcription factor 3): Ulnar-mammary syndrome (ORPHA:3138, frequent)
- NIPBL: Cornelia de Lange syndrome (ORPHA:199, frequent)
- FLRT3: Kallmann syndrome (ORPHA:478, very frequent)
- MBD5: 2q23.1 microdeletion syndrome (ORPHA:228402, occasional)
- ZFPM2: 46,XY partial gonadal dysgenesis (ORPHA:251510, very frequent)
- NR0B1: 46,XY partial gonadal dysgenesis (ORPHA:251510, very frequent)
- WT1: Meacham syndrome (ORPHA:3097, frequent); 46,XY partial gonadal dysgenesis (ORPHA:251510, very frequent)
- DACT1: Townes-Brocks syndrome (ORPHA:857, occasional)
- PRRX1: Agnathia-holoprosencephaly-situs inversus syndrome (ORPHA:990, very frequent)
- BUD23: Williams syndrome (ORPHA:904, occasional)
- EHMT1: Kleefstra syndrome due to 9q34 microdeletion (ORPHA:96147, occasional)
- CRIPTO: Microform holoprosencephaly (ORPHA:280200, occasional)
- LZTFL1: Bardet-Biedl syndrome (ORPHA:110, frequent)
- MKS1: Bardet-Biedl syndrome (ORPHA:110, frequent)
- DAG1: Walker-Warburg syndrome (ORPHA:899, frequent)
- PNPLA6: Oliver-McFarlane syndrome (OMIM:275400); Laurence-Moon syndrome (ORPHA:2377, frequent)
- SCLT1: Bardet-Biedl syndrome (ORPHA:110, frequent)
- ELN: Williams syndrome (ORPHA:904, occasional)
- SUFU: Microform holoprosencephaly (ORPHA:280200, occasional)
- RFC2: Williams syndrome (ORPHA:904, occasional)
- KCNAB2: 1p36 deletion syndrome (ORPHA:1606, occasional)
- GABRD: 1p36 deletion syndrome (ORPHA:1606, occasional)
- FOXH1: Microform holoprosencephaly (ORPHA:280200, occasional)
- NR5A1 (nuclear receptor subfamily 5 group A member 1): 46,XY partial gonadal dysgenesis (ORPHA:251510, very frequent); 46,XX ovotesticular difference of sex development (ORPHA:2138, very frequent)
- WNT7A: Phocomelia, Schinzel type (ORPHA:2879, occasional)
- IFT74: Bardet-Biedl syndrome (ORPHA:110, frequent)
- FGF8: Microform holoprosencephaly (ORPHA:280200, occasional); Kallmann syndrome (ORPHA:478, very frequent)
- GMNN: Ear-patella-short stature syndrome (ORPHA:2554, occasional)
- DVL3 (dishevelled segment polarity protein 3): Autosomal dominant Robinow syndrome (ORPHA:3107, very frequent)

Further genes annotated to more specific terms (224):
ACTA1, ACTB, ADAR, ADAT3, AHDC1, ALG12, ALKBH8, ALMS1, ALX4, AR, ARCN1, ARMC9, ATAD3A, ATP6V1A, ATP6V1E1, AXL, B9D2, BLTP1, BUB1B, C2CD3, CACNA1E, CAMK2A, CASK, CCDC28B, CDC42BPB,
CDH11, CDH2, CDKL5, CDKN1C, CENPT, CEP41, CHD4, CILK1, COG5, COLEC10, COX7B, CPE, CTU2, CYB5A, CYP17A1, DCAF17, DCX, DDX6, DHDDS, DHODH, DMXL2, DNA2, DONSON, DOT1L, DTYMK,
DYRK1A, EBF3, ECE1, ERCC2, ERCC6, ERCC8, EXT2, FAM111A, FANCB, FANCD2, FANCF, FANCL, FAT4, FBXO22, FIG4, FILIP1, GH1, GLI3, GLYCTK, GMPPB, GNAO1, GNB2, GNRH1, GNRHR, GRIA3,
GRIN1, GRM7, H4C9, HCCS, HERC1, HERC2, HID1, HMGA2, HNRNPR, HOXA13, HSD3B2, HUWE1, HYAL2, IFIH1, IGF2, INPP4A, INPP5E, INTU, JKAMP, KAT6B, KATNIP, KCNA1, KDM5C, KIAA0586, KIAA0753,
KIF7, KISS1, KISS1R, KLF1, KLHL15, KLHL40, KLHL41, LAMA5, LEP, LGI1, LHB, LMNB2, LMOD3, LMX1B, LSM11, LSS, MADD, MAGEL2, MAMLD1, MCTP2, MED12, MEGF8, MID1, MKRN3, MKRN3-AS1,
MLXIPL, MTM1, MYRF, MYT1L, NDUFB11, NEB, NEK1, NEUROD2, NHLH2, NPAP1, NSMF, OPHN1, OTUD5, PBX1, PHF21A, PIEZO2, PIGA, PIGP, PIGQ, PLAG1, PNKP, POGZ, POLE, POR, PPP1R12A,
PRDM13, PRKDC, PSMC1, PSMD12, PTPN11, PWAR1, PWRN1, RHOBTB2, RIPK4, RLIM, RNASEH2A, RNASEH2B, RNASEH2C, RNF113A, RNU4ATAC, RNU7-1, RTTN, RYR1, SAMD9, SAMHD1, SATB2, SCN1B, SCN2A, SEL1L, SEMA3E,
SETBP1, SGPL1, SGSM3, SIK1, SIM1, SIN3A, SIX6, SLC25A22, SLC25A24, SLC29A3, SLC30A7, SLC32A1, SMO, SNHG14, SNORD115-1, SNORD116-1, SPTBN1, SRA1, SRRM2, STT3A, STT3B, STXBP1, TAC3, TAPT1, TBC1D32,
TBL1XR1, TCF12, TCF4, THOC2, THOC6, TOE1, TOGARAM1, TOP2B, TREX1, TRIM8, TRPM3, TRRAP, UBA1, UBE2A, UBR5, UBR7, USP7, VAC14, XRCC4, YWHAZ, ZEB2, ZPR1, ZRSR2, ZSCAN10

Phenotype: Hypoplasia of penis
Identifier: HP:0008736
Synonyms: Underdeveloped penis
Parent terms: is a Abnormal penis morphology; is a Hypoplastic male external genitalia
Child terms with annotated genes: Micropenis (299); Microphallus (16)
